Transcription factor: TARDBP (TAR DNA binding protein) (part 3 of 4)
Species: Homo sapiens
Database: TFLink, small- and large-scale evidence

Targets, continued:
MUC15, MUC3A, MUL1, MUS81, MUTYH, MVB12A, MVD, MVK, MVP, MX1, MX2, MXD1, MXD4, MXI1, MYADM, MYB, MYBBP1A, MYBL1, MYBL2, MYBPC2, MYC, MYCBP2, MYCBPAP, MYCL, MYD88,
MYDGF, MYEOV, MYG1, MYH10, MYH14, MYH9, MYL11, MYL12A, MYL12B, MYL4, MYL5, MYL6, MYL6B, MYLIP, MYLK3, MYNN, MYO15A, MYO16, MYO18A, MYO18B, MYO19, MYO1C, MYO1D, MYO1E, MYO1G,
MYO3B, MYO5A, MYO5B, MYO5C, MYO6, MYO9A, MYO9B, MYOF, MYORG, MYOZ1, MYPOP, MYRF, MYSM1, MYT1, MZB1, MZF1, MZT1, MZT2A, MZT2B, N4BP2, N4BP2L1, N4BP2L2, N4BP3, NAA15, NAA16,
NAA20, NAA25, NAA30, NAA35, NAA38, NAA40, NAA50, NAA60, NAA80, NAALADL2, NAB1, NAB2, NABP1, NABP2, NACA, NACC1, NACC2, NADK, NADK2, NADSYN1, NAE1, NAF1, NAGA, NAGK, NAGLU,
NAGPA, NAIF1, NALF1, NAMPT, NANOS3, NANP, NANS, NAP1L1, NAP1L4, NAPA, NAPB, NAPEPLD, NAPG, NAPRT, NAPSA, NARF, NARS1, NARS2, NASP, NAT10, NAT14, NAT16, NAT9, NAV2, NAXD,
NAXE, NBAS, NBDY, NBEA, NBEAL1, NBEAL2, NBL1, NBN, NBPF1, NBPF12, NBPF14, NBPF19, NBR1, NCALD, NCAM2, NCAPD2, NCAPD3, NCAPG, NCAPG2, NCAPH, NCAPH2, NCBP1, NCBP2, NCBP2AS2, NCBP2L,
NCBP3, NCDN, NCEH1, NCF2, NCF4, NCK1, NCK2, NCKAP1, NCKAP1L, NCKAP5L, NCKIPSD, NCLN, NCOA1, NCOA2, NCOA3, NCOA4, NCOA5, NCOA6, NCOA7, NCOR1, NCOR2, NCR2, NCR3, NCR3LG1, NCS1,
NCSTN, NDC1, NDC80, NDE1, NDFIP1, NDFIP2, NDOR1, NDRG1, NDRG2, NDRG3, NDST2, NDUFA1, NDUFA10, NDUFA11, NDUFA12, NDUFA13, NDUFA2, NDUFA3, NDUFA5, NDUFA7, NDUFA8, NDUFA9, NDUFAB1, NDUFAF1, NDUFAF2,
NDUFAF3, NDUFAF4, NDUFAF5, NDUFAF6, NDUFAF7, NDUFAF8, NDUFB1, NDUFB10, NDUFB11, NDUFB2, NDUFB3, NDUFB4, NDUFB5, NDUFB6, NDUFB7, NDUFB8, NDUFB9, NDUFC1, NDUFC2, NDUFC2-KCTD14, NDUFS1, NDUFS2, NDUFS3, NDUFS4, NDUFS5,
NDUFS6, NDUFS7, NDUFS8, NDUFV1, NDUFV2, NDUFV3, NECAB2, NECAB3, NECAP1, NECAP2, NECTIN1, NECTIN2, NEDD1, NEDD4L, NEDD8, NEDD8-MDP1, NEDD9, NEIL1, NEIL2, NEIL3, NEK1, NEK10, NEK11, NEK2, NEK3,
NEK4, NEK6, NEK7, NEK8, NEK9, NELFA, NELFB, NELFCD, NELFE, NEMF, NEMP1, NEMP2, NENF, NES, NET1, NETO2, NEU1, NEU4, NEURL2, NEURL3, NEURL4, NEUROG2, NEUROG3, NEXMIF, NEXN,
NF1, NF2, NFAM1, NFASC, NFAT5, NFATC1, NFATC2, NFATC2IP, NFATC3, NFATC4, NFE2, NFE2L1, NFE2L2, NFE2L3, NFIA, NFIB, NFIC, NFIL3, NFIX, NFKB1, NFKB2, NFKBIA, NFKBIB, NFKBID, NFKBIE,
NFKBIL1, NFKBIZ, NFRKB, NFS1, NFU1, NFX1, NFXL1, NFYA, NFYB, NFYC, NGDN, NGLY1, NGRN, NHEJ1, NHERF2, NHLH1, NHLRC2, NHLRC3, NHP2, NHSL1, NHSL3, NIBAN1, NIBAN3, NICN1, NICOL1,
NID1, NIF3L1, NIFK, NIM1K, NIN, NINJ1, NINL, NIP7, NIPA1, NIPA2, NIPAL1, NIPAL3, NIPBL, NIPSNAP1, NIPSNAP2, NIPSNAP3A, NIPSNAP3B, NIT1, NIT2, NKAIN1, NKAIN4, NKAP, NKAPD1, NKD1, NKD2,
NKG7, NKIRAS1, NKIRAS2, NKTR, NLE1, NLGN2, NLK, NLN, NLRC3, NLRC5, NLRP3, NLRX1, NMB, NME1, NME2, NME3, NME4, NME5, NME6, NME7, NME9, NMI, NMNAT1, NMNAT3, NMRAL1,
NMRK1, NMT1, NMT2, NMUR1, NNT, NOA1, NOAZFP, NOB1, NOC2L, NOC3L, NOC4L, NOCT, NOD1, NOD2, NOG, NOL10, NOL11, NOL12, NOL3, NOL4, NOL4L, NOL6, NOL7, NOL8, NOL9,
NOLC1, NOM1, NONO, NOP10, NOP14, NOP16, NOP53, NOP56, NOP58, NOP9, NOPCHAP1, NOS3, NOSIP, NOTCH1, NOTCH2NLA, NOTCH4, NOTUM, NOXA1, NOXO1, NPAS4, NPAT, NPBWR2, NPC1, NPDC1, NPEPL1,
NPFF, NPFFR1, NPHP1, NPHP3, NPHP4, NPHS1, NPIPB2, NPL, NPLOC4, NPM1, NPM2, NPM3, NPR1, NPR2, NPRL2, NPRL3, NPTN, NPW, NQO1, NQO2, NR1D1, NR1D2, NR1H2, NR1H3, NR2C1,
NR2C2, NR2C2AP, NR2F1, NR2F2, NR2F6, NR3C1, NR4A2, NR4A3, NR5A1, NR6A1, NRARP, NRAS, NRBF2, NRBP1, NRDC, NRDE2, NRF1, NRG2, NRIP1, NRIP3, NRL, NRN1, NRN1L, NRP1, NRP2,
NRROS, NRSN2, NRXN2, NSA2, NSD1, NSD2, NSD3, NSFL1C, NSG2, NSL1, NSMAF, NSMCE1, NSMCE2, NSMCE3, NSMCE4A, NSMF, NSRP1, NSUN2, NSUN3, NSUN4, NSUN5, NSUN6, NT5C, NT5C2, NT5C3A,
NT5C3B, NT5DC1, NT5DC2, NT5DC3, NT5E, NT5M, NTAN1, NTAQ1, NTHL1, NTMT1, NTN3, NTPCR, NTRK1, NUB1, NUBP1, NUBP2, NUBPL, NUCB1, NUCB2, NUCKS1, NUCLEOLIN, NUDCD1, NUDCD2, NUDCD3, NUDT1,
NUDT12, NUDT13, NUDT15, NUDT16, NUDT16L1, NUDT17, NUDT18, NUDT19, NUDT2, NUDT22, NUDT3, NUDT4, NUDT4B, NUDT5, NUDT6, NUDT7, NUDT8, NUDT9, NUF2, NUFIP1, NUFIP2, NUGGC, NUMA1, NUMB, NUMBL,
NUP107, NUP133, NUP153, NUP155, NUP160, NUP188, NUP205, NUP210, NUP214, NUP35, NUP37, NUP42, NUP43, NUP50, NUP54, NUP58, NUP62, NUP85, NUP88, NUP93, NUP98, NUS1, NUSAP1, NUTF2, NUTM1,
NVL, NWD1, NXF1, NXN, NXNL2, NXPE3, NXPH3, NXPH4, NXT1, NYAP1, OARD1, OAS1, OAS2, OAS3, OASL, OAZ1, OAZ2, OAZ3, OBI1, OBSCN-AS1, OBSL1, OCEL1, OCIAD1, OCIAD2, OCRL,
ODAD1, ODAD3, ODAD4, ODC1, ODF2L, ODR4, OGA, OGDH, OGFOD1, OGFOD2, OGFOD3, OGFR, OGFRL1, OGG1, OGN, OGT, OIP5, OLA1, OLFM2, OLFML2B, OLFML3, OMA1, ONECUT1, OPA1, OPA3,
OPN1SW, OPN3, OPRL1, OPTN, OR2AG2, OR2AT4, OR2V1, OR51E2, OR52D1, OR52E5, OR52N2, ORAI1, ORAI2, ORAI3, ORC1, ORC2, ORC3, ORC4, ORC5, ORC6, ORMDL1, ORMDL2, ORMDL3, OS9, OSBP,
OSBP2, OSBPL10, OSBPL11, OSBPL2, OSBPL3, OSBPL6, OSBPL7, OSBPL8, OSBPL9, OSCAR, OSCP1, OSER1, OSGEP, OSGEPL1, OSGIN1, OSGIN2, OSM, OSMR, OSR2, OST4, OSTC, OSTF1, OTOP2, OTUB1, OTUB2,
OTUD1, OTUD3, OTUD4, OTUD6B, OTUD7B, OTULIN, OTX1, OVCA2, OVGP1, OVOL2, OXA1L, OXCT1, OXLD1, OXNAD1, OXSM, OXSR1, OXTR, P2RX1, P2RX4, P2RX5, P2RY10, P2RY11, P2RY12, P2RY2, P2RY8,
P3H1, P3H3, P3H4, P4HA1, P4HA2, P4HB, P4HTM, PA2G4, PAAF1, PAAT, PABIR1, PABPC1, PABPC1L, PABPC4, PABPN1, PACC1, PACRG, PACRGL, PACS1, PACS2, PACSIN2, PACSIN3, PADI2, PAF1, PAFAH1B1,
PAFAH1B2, PAFAH2, PAGR1, PAH, PAICS, PAIP1, PAIP2, PAIP2B, PAK1, PAK1IP1, PAK2, PAK4, PALB2, PALD1, PALM, PALM2AKAP2, PALMD, PALS1, PALS2, PAM, PAN2, PAN3, PANK1, PANK2, PANK3,
PANK4, PANO1, PANX1, PAOX, PAPLN, PAPOLA, PAPOLG, PAPSS1, PAQR3, PAQR4, PAQR6, PAQR7, PARD3, PARD6A, PARD6B, PARG, PARK7, PARL, PARN, PARP1, PARP10, PARP11, PARP12, PARP14, PARP15,
PARP16, PARP2, PARP3, PARP4, PARP6, PARP8, PARP9, PARPBP, PARS2, PARVB, PARVG, PASK, PATJ, PATL1, PATL2, PATZ1, PAWR, PAX2, PAX5, PAXBP1, PAXIP1, PAXX, PBDC1, PBK, PBLD,
PBRM1, PBX1, PBX2, PBX3, PC, PCBD1, PCBD2, PCBP1, PCBP2, PCBP3, PCBP4, PCCA, PCCB, PCDH1, PCDH12, PCDH9, PCDHGB3, PCDHGB6, PCDHGC3, PCED1A, PCED1B, PCF11, PCGF1, PCGF2, PCGF3,
PCGF5, PCGF6, PCID2, PCIF1, PCK2, PCLAF, PCM1, PCMT1, PCMTD1, PCNA, PCNP, PCNT, PCNX2, PCNX3, PCNX4, PCOLCE, PCP4L1, PCSK4, PCSK6, PCSK7, PCTP, PCYOX1, PCYOX1L, PCYT1A, PCYT2,
PDAP1, PDCD1, PDCD10, PDCD11, PDCD1LG2, PDCD2, PDCD2L, PDCD4, PDCD5, PDCD6, PDCD6IP, PDCD7, PDCL, PDCL3, PDE11A, PDE12, PDE1B, PDE2A, PDE3B, PDE4A, PDE4D, PDE4DIP, PDE5A, PDE6D, PDE7A,
PDE8A, PDF, PDGFA, PDGFRA, PDGFRB, PDHA1, PDHB, PDHX, PDIA4, PDIA5, PDIK1L, PDK1, PDK2, PDK3, PDLIM1, PDLIM5, PDLIM7, PDP1, PDP2, PDPK1, PDPR, PDS5A, PDS5B, PDSS1, PDSS2,
PDX1, PDXDC1, PDXK, PDZD7, PDZD8, PDZD9, PDZK1IP1, PEA15, PEAK1, PEAK3, PEAR1, PEBP1, PEBP4, PECAM1, PECR, PEDS1, PEDS1-UBE2V1, PEF1, PEG10, PELI1, PELI3, PELO, PELP1, PEMT, PEPD,
PER1, PER2, PER3, PERM1, PERP, PES1, PET100, PET117, PEX1, PEX10, PEX11A, PEX11B, PEX12, PEX13, PEX14, PEX19, PEX2, PEX26, PEX3, PEX39, PEX5L, PEX6, PEX7, PFAS, PFDN2,
PFDN4, PFDN5, PFDN6, PFKFB1, PFKFB2, PFKFB3, PFKFB4, PFKL, PFKM, PFN1, PFN2, PFN3, PFN4, PGAM1, PGAM5, PGAP1, PGAP2, PGAP3, PGAP4, PGAP6, PGBD2, PGBD3, PGBD4, PGBD5, PGCKA1,
PGD, PGGHG, PGGT1B, PGK1, PGLS, PGM1, PGM2, PGM2L1, PGP, PGPEP1, PGRMC2, PGS1, PHACTR2, PHACTR4, PHAF1, PHB1, PHB2, PHC1, PHC2, PHC3, PHETA1, PHEX, PHF1, PHF10, PHF11,
PHF12, PHF13, PHF19, PHF2, PHF20, PHF20L1, PHF21A, PHF23, PHF24, PHF3, PHF5A, PHF6, PHF7, PHF8, PHGDH, PHIP, PHKA2, PHKB, PHKG2, PHLDA1, PHLDA2, PHLDA3, PHLDB1, PHLPP1, PHOSPHO1,
PHOSPHO2, PHPT1, PHRF1, PHTF1, PHTF2, PHYH, PHYHIPL, PHYKPL, PI4K2A, PI4K2B, PI4KA, PI4KB, PIAS1, PIAS3, PIAS4, PIBF1, PICALM, PIDD1, PIERCE1, PIERCE2, PIEZO1, PIEZO2, PIF1, PIGB, PIGBOS1,
PIGC, PIGF, PIGG, PIGK, PIGL, PIGM, PIGO, PIGP, PIGQ, PIGS, PIGT, PIGU, PIGV, PIGW, PIGX, PIGY, PIGZ, PIH1D1, PIH1D2, PIK3AP1, PIK3C2A, PIK3C2B, PIK3C3, PIK3CA, PIK3CB,
PIK3CD, PIK3CG, PIK3IP1, PIK3R1, PIK3R2, PIK3R3, PIK3R4, PIK3R5, PIK3R6, PIKFYVE, PILRA, PIM1, PIM2, PIM3, PIMREG, PIN1, PIN4, PINK1, PINX1, PIP4K2A, PIP4K2B, PIP4K2C, PIP4P1, PIP4P2, PIP5K1A,
PIP5K1B, PIP5KL1, PIPOX, PIR, PISD, PITHD1, PITPNA, PITPNC1, PITPNM1, PITRM1, PITX1, PITX3, PIWIL4, PJA2, PJVK, PKD1, PKDCC, PKHD1L1, PKIA, PKIB, PKIG, PKM, PKMYT1, PKN1, PKN2,
PKN3, PKNOX1, PKP1, PKP4, PLA1A, PLA2G12A, PLA2G15, PLA2G2D, PLA2G4B, PLA2G4C, PLAA, PLAAT2, PLAAT4, PLAC8, PLAG1, PLAGL1, PLAGL2, PLAU, PLBD2, PLCB1, PLCB2, PLCB3, PLCB4, PLCD1, PLCD3,
PLCG1, PLCG2, PLCH1, PLCL1, PLCXD1, PLCXD2, PLD1, PLD3, PLD6, PLEC, PLEK, PLEKHA1, PLEKHA2, PLEKHA3, PLEKHA4, PLEKHA6, PLEKHA8, PLEKHB2, PLEKHF1, PLEKHF2, PLEKHG1, PLEKHG2, PLEKHG4, PLEKHG6, PLEKHG7,
PLEKHH1, PLEKHH3, PLEKHJ1, PLEKHM1, PLEKHM2, PLEKHM3, PLEKHN1, PLEKHO1, PLEKHO2, PLGRKT, PLIN2, PLIN3, PLK1, PLK2, PLK3, PLK4, PLLP, PLOD1, PLOD2, PLOD3, PLP2, PLPBP, PLPP1, PLPP3, PLPP5,
PLPP6, PLPP7, PLRG1, PLS1, PLS3, PLSCR1, PLSCR2, PLSCR3, PLXDC1, PLXNA2, PLXNA3, PLXNB1, PLXNB3, PLXNC1, PLXND1, PM20D2, PMAIP1, PMEL, PMF1, PMM1, PMM2, PMPCA, PMPCB, PMS1, PMS2,
PMVK, PNCK, PNISR, PNKD, PNKP, PNMA1, PNMA8A, PNMT, PNN, PNO1, PNP, PNPLA1, PNPLA4, PNPLA6, PNPLA7, PNPLA8, PNPO, PNPT1, PNRC1, PNRC2, POC1A, POC1B, POC1B-GALNT4, POC5, PODNL1,
PODXL, POF1B, POFUT1, POFUT2, POFUT3, POFUT4, POGK, POGLUT1, POGLUT2, POGLUT3, POGZ, POLA1, POLA2, POLB, POLD1, POLD2, POLD3, POLD4, POLDIP2, POLDIP3, POLE, POLE2, POLE3, POLE4, POLG,
POLG2, POLH, POLI, POLK, POLL, POLM, POLN, POLQ, POLR1A, POLR1B, POLR1C, POLR1D, POLR1E, POLR1F, POLR1G, POLR1H, POLR2A, POLR2B, POLR2C, POLR2D, POLR2E, POLR2G, POLR2H, POLR2I, POLR2J,
POLR2J3, POLR2K, POLR2L, POLR2M, POLR3A, POLR3B, POLR3C, POLR3D, POLR3E, POLR3F, POLR3G, POLR3GL, POLR3H, POLRMT, POM121, POM121C, POM121L2, POMGNT1, POMGNT2, POMK, POMP, POMT1, POMT2, PON2, POP1,
POP4, POP5, POP7, POPDC2, POPDC3, PORCN, POT1, POU2AF1, POU2AF3, POU2F1, POU2F3, POU3F1, POU3F2, POU6F1, PPA1, PPA2, PPAN, PPARA, PPARD, PPARG, PPARGC1B, PPAT, PPCDC, PPCS, PPDPF,
PPEF1, PPFIA1, PPFIA3, PPFIA4, PPFIBP1, PPFIBP2, PPHLN1, PPIA, PPIB, PPID, PPIE, PPIF, PPIG, PPIH, PPIL1, PPIL2, PPIL3, PPIL4, PPIL6, PPIP5K2, PPM1A, PPM1B, PPM1D, PPM1E, PPM1F,
PPM1G, PPM1H, PPM1J, PPM1K, PPM1L, PPM1M, PPM1N, PPME1, PPOX, PPP1CA, PPP1CB, PPP1CC, PPP1R10, PPP1R11, PPP1R12A, PPP1R12B, PPP1R12C, PPP1R13L, PPP1R14A, PPP1R14B, PPP1R15A, PPP1R15B, PPP1R16A, PPP1R16B, PPP1R18,
PPP1R2, PPP1R21, PPP1R26, PPP1R2B, PPP1R35, PPP1R37, PPP1R3B, PPP1R3C, PPP1R3D, PPP1R3E, PPP1R3F, PPP1R3G, PPP1R42, PPP1R7, PPP1R8, PPP1R9B, PPP2CA, PPP2CB, PPP2R1A, PPP2R1B, PPP2R2A, PPP2R2D, PPP2R3B, PPP2R3C, PPP2R5A,
PPP2R5B, PPP2R5C, PPP2R5E, PPP3CA, PPP3CB, PPP3CC, PPP3R1, PPP4C, PPP4R2, PPP4R3A, PPP4R3B, PPP5C, PPP5D1P, PPP6C, PPP6R1, PPP6R2, PPP6R3, PPRC1, PPT1, PPT2, PPWD1, PQBP1, PRADC1, PRAF2, PRAG1,
PRAME, PRC1, PRCC, PRCD, PRCP, PRDM1, PRDM10, PRDM11, PRDM15, PRDM2, PRDM4, PRDM8, PRDX1, PRDX2, PRDX3, PRDX4, PRDX5, PRDX6, PREB, PRELID1, PRELID2, PRELID3A, PRELID3B, PREP, PREPL,
PREX1, PREX2, PRH1, PRICKLE1, PRICKLE2, PRICKLE3, PRICKLE4, PRIM1, PRIMA1, PRIMPOL, PRKAA1, PRKAB1, PRKAB2, PRKACA, PRKACB, PRKAG1, PRKAG2, PRKAR1A, PRKAR2A, PRKAR2B, PRKCA, PRKCB, PRKCD, PRKCE, PRKCG,
PRKCH, PRKCI, PRKCQ, PRKCSH, PRKCZ, PRKD2, PRKD3, PRKDC, PRKN, PRKRA, PRKRIP1, PRKX, PRLH, PRLR, PRMT1, PRMT2, PRMT2IP, PRMT3, PRMT5, PRMT6, PRMT7, PRMT9, PRND, PRNP, PROB1,
PROCA1, PROCR, PROKR1, PRORP, PROSER1, PROSER3, PRP4K, PRPF18, PRPF19, PRPF3, PRPF31, PRPF38A, PRPF38B, PRPF39, PRPF4, PRPF40A, PRPF40B, PRPF6, PRPF8, PRPS2, PRPSAP1, PRR11, PRR12, PRR13, PRR14,
PRR14L, PRR18, PRR29, PRR3, PRR33, PRR4, PRR5, PRR5-ARHGAP8, PRR7, PRRC1, PRRC2A, PRRC2B, PRRC2C, PRRG2, PRRG4, PRRT1, PRRT2, PRRT3, PRRX1, PRSS27, PRSS35, PRSS8, PRTFDC1, PRUNE1, PRXL2B,
PRXL2C, PSAP, PSAT1, PSCA, PSD, PSD4, PSEN1, PSEN2, PSENEN, PSIP1, PSKH1, PSMA1, PSMA2, PSMA3, PSMA4, PSMA5, PSMA6, PSMA7, PSMB1, PSMB10, PSMB2, PSMB3, PSMB4, PSMB5, PSMB6,
PSMB7, PSMB8, PSMB9, PSMC1, PSMC2, PSMC3, PSMC3IP, PSMC4, PSMC5, PSMC6, PSMD1, PSMD10, PSMD11, PSMD12, PSMD13, PSMD14, PSMD2, PSMD3, PSMD4, PSMD5, PSMD6, PSMD7, PSMD8, PSMD9, PSME1,
PSME3, PSME3IP1, PSME4, PSMF1, PSMG1, PSMG2, PSMG3, PSMG4, PSORS1C1, PSPC1, PSPH, PSRC1, PSTK, PSTPIP2, PTAFR, PTAR1, PTBP1, PTBP2, PTBP3, PTCD1, PTCD2, PTCD3, PTCH1, PTCH2, PTDSS1,
PTDSS2, PTEN, PTER, PTGER1, PTGER4, PTGES2, PTGES3, PTGES3L, PTGIR, PTGR2, PTGR3, PTH2, PTK2, PTK2B, PTK6, PTK7, PTMA, PTMS, PTOV1, PTP4A1, PTP4A2, PTPA, PTPDC1, PTPMT1, PTPN1,
PTPN11, PTPN12, PTPN13, PTPN18, PTPN21, PTPN22, PTPN23, PTPN4, PTPN6, PTPN7, PTPN9, PTPRA, PTPRE, PTPRG, PTPRM, PTPRN2, PTPRU, PTRH1, PTRH2, PTRHD1, PTS, PTTG1, PTTG1IP, PUDP, PUM1,
PUM2, PUM3, PURA, PURB, PURG, PUS1, PUS10, PUS3, PUS7, PUS7L, PUSL1, PWP1, PWWP2A, PWWP3A, PXK, PXMP2, PXMP4, PXN, PXT1, PXYLP1, PYCR1, PYCR2, PYCR3, PYGB, PYGO2,
PYM1, PYROXD1, PYURF, PYY, QARS1, QDPR, QKI, QPCTL, QRICH1, QRSL1, QSER1, QSOX1, QTGAL, QTMAN, QTRT1, QTRT2, R3HCC1, R3HCC1L, R3HDM1, R3HDM2, RAB10, RAB11A, RAB11B, RAB11FIP1, RAB11FIP2,
RAB11FIP3, RAB11FIP4, RAB12, RAB13, RAB14, RAB18, RAB1A, RAB1B, RAB20, RAB21, RAB22A, RAB24, RAB26, RAB27A, RAB28, RAB29, RAB2A, RAB2B, RAB30, RAB31, RAB32, RAB33A, RAB33B, RAB34, RAB35,
RAB37, RAB38, RAB39A, RAB39B, RAB3A, RAB3B, RAB3D, RAB3GAP1, RAB3GAP2, RAB3IL1, RAB3IP, RAB40B, RAB40C, RAB42, RAB43, RAB4A, RAB4B, RAB5A, RAB5B, RAB5C, RAB5IF, RAB6A, RAB7A, RAB7B, RAB8A,
RAB8B, RAB9A, RABAC1, RABEP1, RABEP2, RABEPK, RABGAP1, RABGAP1L, RABGEF1, RABGGTA, RABGGTB, RABIF, RABL2A, RABL2B, RABL6, RAC1, RAC2, RAC3, RACGAP1, RAD1, RAD17, RAD18, RAD21, RAD23A, RAD23B,
RAD50, RAD51, RAD51AP2, RAD51B, RAD51C, RAD52, RAD54B, RAD54L, RAD54L2, RAD9A, RAD9B, RADIL, RAE1, RAET1E, RAET1G, RAF1, RAG1, RAI1, RAI14, RALA, RALB, RALBP1, RALGAPA1, RALGAPA2, RALGAPB,
RALGDS, RALY, RAMAC, RAMP1, RAMP3, RAN, RANBP1, RANBP10, RANBP2, RANBP3, RANBP6, RANBP9, RANGAP1, RANGRF, RAP1B, RAP1GAP, RAP1GDS1, RAP2A, RAP2B, RAP2C, RAPGEF1, RAPGEF6, RAPGEFL1, RARA, RARG,
RARS1, RARS2, RASA1, RASA2, RASA3, RASAL1, RASAL2, RASAL3, RASD1, RASGEF1C, RASGRF2, RASGRP1, RASGRP2, RASGRP3, RASGRP4, RASSF1, RASSF2, RASSF4, RASSF5, RASSF6, RASSF7, RASSF8, RAVER1, RAVER2, RB1,
RBBP4, RBBP5, RBBP6, RBBP7, RBBP8, RBBP8NL, RBBP9, RBCK1, RBFA, RBFOX2, RBIS, RBKS, RBL1, RBL2, RBM10, RBM12, RBM12B, RBM14, RBM15, RBM15B, RBM17, RBM18, RBM19, RBM22, RBM23,
RBM24, RBM25, RBM26, RBM27, RBM28, RBM3, RBM33, RBM34, RBM38, RBM39, RBM41, RBM42, RBM43, RBM45, RBM48, RBM4B, RBM5, RBM6, RBM7, RBM8A, RBMS1, RBMS2, RBMX, RBMXL1, RBP4,
RBP5, RBPJ, RBPJL, RBPMS, RBSN, RBX1, RC3H1, RC3H2, RCAN1, RCBTB2, RCC1, RCC1L, RCC2, RCCD1, RCE1, RCHY1, RCL1, RCN1, RCN2, RCN3, RCOR1, RCOR2, RCOR3, RCSD1, RDH10,
RDH11, RDH13, RDH14, RDM1, RDX, REC8, RECQL, RECQL4, RECQL5, REEP3, REEP4, REEP5, REEP6, REL, RELA, RELB, RELCH, RELL1, RELL2, RELT, RENBP, REPIN1, REPS1, RER1, RERE,
RERG, RESF1, RETREG2, RETREG3, RETSAT, REV1, REV3L, REX1BD, REXO1, REXO2, REXO4, REXO5, RFC1, RFC2, RFC3, RFC4, RFC5, RFESD, RFFL, RFK, RFNG, RFT1, RFTN1, RFTN2, RFWD3,
RFX1, RFX2, RFX3, RFX5, RFX7, RFXANK, RGCC, RGL1, RGL2, RGL3, RGMB, RGPD8, RGS1, RGS10, RGS12, RGS14, RGS16, RGS19, RGS20, RGS3, RGS5, RGS6, RGS9, RGS9BP, RHAG,
RHBDD1, RHBDD2, RHBDD3, RHBDF1, RHBDF2, RHBDL1, RHBG, RHCE, RHEB, RHEBL1, RHEX, RHNO1, RHOA, RHOB, RHOBTB1, RHOBTB2, RHOBTB3, RHOC, RHOF, RHOG, RHOH, RHOQ, RHOT1, RHOT2, RHOU,
RHOV, RHPN2, RIBC1, RIC1, RIC3, RIC8A, RIC8B, RICTOR, RIDA, RIF1, RIGI, RILP, RILPL1, RILPL2, RIMBP2, RIMBP3, RIMKLB, RIMOC1, RIMS3, RIN1, RIN3, RING1, RINL, RINT1, RIOK1,
RIOK2, RIOK3, RIOX1, RIOX2, RIPK1, RIPK2, RIPK3, RIPOR1, RIPOR2, RIPOR3, RIT1, RITA1, RLF, RLIG1, RLIM, RLN1, RMC1, RMDN1, RMDN2, RMDN3, RMI1, RMI2, RMND1, RMND5B, RMP64,
RNASE10, RNASE11, RNASE4, RNASE6, RNASEH1, RNASEH2A, RNASEH2B, RNASEH2C, RNASEK, RNASEK-C17orf49, RNASEL, RNASET2, RND1, RND2, RNF10, RNF103, RNF11, RNF111, RNF113A, RNF114, RNF115, RNF121, RNF122, RNF123, RNF126,
RNF13, RNF130, RNF135, RNF138, RNF139, RNF14, RNF141, RNF145, RNF146, RNF149, RNF150, RNF151, RNF166, RNF168, RNF169, RNF170, RNF180, RNF181, RNF185, RNF187, RNF19A, RNF19B, RNF2, RNF20, RNF207,
RNF213, RNF214, RNF215, RNF216, RNF220, RNF24, RNF25, RNF26, RNF31, RNF32, RNF34, RNF38, RNF41, RNF43, RNF44, RNF5, RNF6, RNF7, RNF8, RNFT1, RNFT2, RNGTT, RNH1, RNMT, RNPC3,
RNPEP, RNPEPL1, RNPS1, RO60, ROBO3, ROCK1, ROCK2, ROM1, ROMO1, ROPN1L, ROR2, RP2, RP9, RPA1, RPA2, RPA3, RPAIN, RPAP1, RPAP2, RPAP3, RPE, RPEL1, RPF1, RPF2, RPGR,
RPGRIP1L, RPIA, RPL10A, RPL11, RPL12, RPL13, RPL13A, RPL14, RPL15, RPL17, RPL17-C18orf32, RPL18, RPL18A, RPL19, RPL21, RPL22, RPL22L1, RPL23, RPL23A, RPL24, RPL26, RPL26L1, RPL27, RPL27A, RPL28,
RPL29, RPL3, RPL31, RPL32, RPL34, RPL35, RPL35A, RPL36, RPL36A, RPL36A-HNRNPH2, RPL36AL, RPL37, RPL37A, RPL38, RPL39, RPL3L, RPL4, RPL41, RPL5, RPL6, RPL7, RPL7A, RPL7L1, RPL8, RPL9,
RPLP0, RPLP1, RPLP2, RPN1, RPN2, RPP14, RPP21, RPP25, RPP25L, RPP30, RPP38, RPP40, RPRD1A, RPRD1B, RPRD2, RPRM, RPS10, RPS10-NUDT3, RPS11, RPS12, RPS13, RPS14, RPS15, RPS15A, RPS16,
RPS17, RPS18, RPS19, RPS19BP1, RPS2, RPS20, RPS21, RPS23, RPS24, RPS25, RPS26, RPS27, RPS27A, RPS27L, RPS28, RPS29, RPS3, RPS3A, RPS4X, RPS5, RPS6, RPS6KA2, RPS6KA3, RPS6KA4, RPS6KA5,
RPS6KB1, RPS6KB2, RPS6KC1, RPS6KL1, RPS7, RPS8, RPS9, RPSA, RPTOR, RPUSD1, RPUSD2, RPUSD4, RRAD, RRAGA, RRAGB, RRAGC, RRAS, RRBP1, RREB1, RRM1, RRM2, RRM2B, RRP1, RRP12, RRP15,
RRP1B, RRP36, RRP7A, RRP8, RRP9, RRS1, RS1, RSAD1, RSAD2, RSBN1, RSBN1L, RSF1, RSL1D1, RSL24D1, RSPH14, RSPH3, RSPH4A, RSPH6A, RSPRY1, RSRC1, RSRC2, RSRP1, RSU1, RTBDN, RTCA,
RTCB, RTEL1, RTEL1-TNFRSF6B, RTF1, RTF2, RTKN, RTL10, RTL5, RTL8A, RTL8C, RTN2, RTN3, RTN4, RTN4IP1, RTN4RL1, RTN4RL2, RTP4, RTRAF, RTTN, RUBCN, RUBCNL, RUFY1, RUFY2, RUFY3, RUNDC1,
RUNDC3B, RUNX1, RUNX1T1, RUNX3, RUSC1, RUSC2, RUSF1, RUVBL1, RUVBL2, RWDD1, RWDD2A, RWDD2B, RWDD3, RWDD4, RXFP3, RXFP4, RXRA, RXRB, RXYLT1, RYBP, RYK, RYR1, S100A11, S100A13, S100A2,
S100A6, S100B, S100PBP, S100Z, S1PR1, S1PR2, S1PR4, SAAL1, SAC3D1, SACK1A, SACK1D, SACK1E, SACK1G, SACK1H, SACM1L, SAE1, SALL1, SAMD10, SAMD11, SAMD13, SAMD14, SAMD15, SAMD3, SAMD4A, SAMD4B,
SAMD5, SAMD8, SAMD9L, SAMM50, SAMTOR, SANBR, SAP130, SAP18, SAP30, SAP30BP, SAP30L, SAPCD2, SAR1A, SAR1B, SARAF, SARNP, SARS1, SARS2, SART1, SART3, SASH3, SASS6, SAT1, SAT2, SATB2,
SATL1, SAV1, SAXO1, SAXO2, SAXO6, SAYSD1, SBDS, SBF1, SBK1, SBNO1, SBNO2, SC5D, SCAF1, SCAF11, SCAF4, SCAF8, SCAI, SCAMP1, SCAMP2, SCAMP3, SCAMP4, SCAMP5, SCAND1, SCAND3, SCAP,
SCAPER, SCARB1, SCARB2, SCARF2, SCCPDH, SCD, SCD5, SCEL, SCFD1, SCFD2, SCG3, SCGB2B2, SCIMP, SCLT1, SCLY, SCMH1, SCML1, SCML2, SCML4, SCN1A, SCN1B, SCN2A, SCN5A, SCN8A, SCN9A,
SCNM1, SCNN1G, SCO1, SCO2, SCP2, SCRIB, SCRN1, SCRN2, SCRN3, SCRT1, SCRT2, SCT, SCUBE3, SCYL1, SCYL2, SCYL3, SDAD1, SDC1, SDC3, SDC4, SDCBP, SDCBP2, SDCCAG8, SDE2, SDF2,
SDF2L1, SDF4, SDHA, SDHAF1, SDHAF2, SDHAF3, SDHAF4, SDHB, SDHC, SDHD, SDK1, SDR39U1, SDS, SDSL, SEC11A, SEC11C, SEC13, SEC14L1, SEC14L4, SEC14L5, SEC16B, SEC22A, SEC22B, SEC22C, SEC23B,
SEC23IP, SEC24A, SEC24B, SEC24C, SEC31A, SEC61A1, SEC61A2, SEC61B, SEC61G, SEC62, SEC63, SECISBP2, SECISBP2L, SECTM1, SEH1L, SEL1L, SEL1L3, SELENOF, SELENOH, SELENOI, SELENOK, SELENOM, SELENON, SELENOP, SELENOS,
SELENOT, SELENOV, SELENOW, SELL, SELPLG, SEM1, SEMA3D, SEMA3F, SEMA3G, SEMA4A, SEMA4B, SEMA4C, SEMA4D, SEMA4F, SEMA4G, SEMA5B, SEMA6A, SEMA6B, SEMA6C, SEMA6D, SEMA7A, SENP1, SENP3, SENP3-EIF4A1, SENP5,
SENP6, SENP7, SEPHS1, SEPHS2, SEPSECS, SEPTIN1, SEPTIN10, SEPTIN11, SEPTIN2, SEPTIN5, SEPTIN6, SEPTIN7, SEPTIN8, SEPTIN9, SERAC1, SERBP1, SERF2, SERGEF, SERHL2, SERINC1, SERINC3, SERINC4, SERINC5, SERP1, SERPINB1,
SERPINB6, SERPINB8, SERPINB9, SERPINE1, SERPINH1, SERPINI1, SERTAD1, SERTAD2, SERTAD3, SESN1, SESN2, SESN3, SET, SETBP1, SETD1A, SETD1B, SETD2, SETD3, SETD4, SETD5, SETD6, SETD9, SETDB1, SETDB2, SETMAR,
SETX, SF1, SF3A1, SF3A2, SF3A3, SF3B1, SF3B2, SF3B3, SF3B4, SF3B5, SF3B6, SFI1, SFMBT1, SFMBT2, SFN, SFPQ, SFR1, SFSWAP, SFT2D1, SFT2D2, SFT2D3, SFTA2, SFTPA2, SFTPB, SFXN2,
SFXN3, SFXN5, SGCA, SGF29, SGK1, SGK3, SGMS1, SGMS2, SGO1, SGO2, SGPL1, SGPP1, SGPP2, SGSH, SGSM2, SGSM3, SGTA, SGTB, SH2B1, SH2B2, SH2B3, SH2D2A, SH2D3A, SH2D3C, SH2D4B,
SH2D5, SH2D6, SH2D7, SH3BGRL, SH3BGRL2, SH3BGRL3, SH3BP1, SH3BP2, SH3BP5, SH3BP5L, SH3D19, SH3GL1, SH3GLB1, SH3GLB2, SH3KBP1, SH3RF1, SH3RF2, SH3RF3, SH3TC1, SH3YL1, SHARPIN, SHB, SHC1, SHC4, SHCBP1,
SHF, SHFL, SHISA3, SHISA5, SHISA8, SHISA9, SHLD1, SHLD2, SHLD3, SHMT2, SHOC2, SHOX2, SHPK, SHPRH, SHROOM1, SIAE, SIAH1, SIAH2, SIDT1, SIDT2, SIGLEC10, SIGLEC6, SIGMAR1, SIK2, SIK3,
SIKE1, SIL1, SIN3A, SIN3B, SINHCAF, SIPA1, SIPA1L1, SIPA1L3, SIRAL1, SIRAL2, SIRPA, SIRPB1, SIRT1, SIRT2, SIRT3, SIRT4, SIRT5, SIRT6, SIRT7, SIT1, SIVA1, SIX2, SIX3, SIX4, SIX5,
SKA1, SKA2, SKA3, SKAP1, SKI, SKIC2, SKIC3, SKIC8, SKIDA1, SKIL, SKP1, SKP2, SLAIN1, SLAIN2, SLAMF1, SLAMF6, SLAMF7, SLBP, SLC10A2, SLC10A3, SLC10A7, SLC11A1, SLC11A2, SLC12A1, SLC12A2,
SLC12A5, SLC12A6, SLC12A9, SLC13A3, SLC14A1, SLC14A2, SLC15A1, SLC15A3, SLC15A4, SLC16A1, SLC16A11, SLC16A13, SLC16A3, SLC16A5, SLC16A6, SLC16A7, SLC17A5, SLC17A6, SLC17A7, SLC17A9, SLC18B1, SLC19A1, SLC19A2, SLC1A1, SLC1A4,
SLC1A5, SLC20A1, SLC20A2, SLC22A11, SLC22A15, SLC22A23, SLC22A31, SLC22A4, SLC22A5, SLC22A7, SLC23A1, SLC24A1, SLC25A1, SLC25A10, SLC25A12, SLC25A13, SLC25A15, SLC25A16, SLC25A17, SLC25A19, SLC25A20, SLC25A22, SLC25A23, SLC25A24, SLC25A25,
SLC25A26, SLC25A28, SLC25A29, SLC25A3, SLC25A30, SLC25A32, SLC25A33, SLC25A35, SLC25A36, SLC25A37, SLC25A38, SLC25A39, SLC25A4, SLC25A40, SLC25A42, SLC25A43, SLC25A44, SLC25A45, SLC25A46, SLC25A51, SLC25A53, SLC25A6, SLC26A1, SLC26A11, SLC26A2
